Organism: Mus musculus
Source: DoRothEA, low-confidence levels D and E
Confidence scale: A (highest, curated) to E (lowest, predicted from motifs or co-expression)

Confidence E, negative mode of regulation (1):
- Id1 (inhibitor of DNA binding 1, HLH protein)

Confidence E, positive mode of regulation (332):
Por, Tmem208, Klhl24, Ftl1, Exoc3l2, Ppib, Cant1, Lap3, Sars1, Snf8, Fgfrl1, Dus3l, Arpc4, Prkaca, Srp54a, E130308A19Rik, Nucleolin, Srp54b, Plod3, Angptl8, Nop56, Adss1, Ssr1, Pfn1, Ntmt1,
Ptrh2, Sod1, Psmd14, Stat5a, Zpr1, Npm3, Ubxn8, Ssrp1, Fam174c, Mgat1, Gmppb, Hdlbp, Bcl7b, Dcps, Bloc1s4, Slc25a19, Prpf31, Mrps12, Klhl35, Rrp7a, Tars1, Cope, Ficd, Ywhae, Yif1a,
Pycr1, Sf3b5, Pes1, Coa4, Alg3, Ears2, Ciapin1, Farsa, Sh2d1a, Mpv17l2, Thoc6, Sec13, Ssbp1, Pum3, Aacs, Tlnrd1, Aar2, Echs1, 1810055G02Rik, Srp54c, Uros, Mrpl2, Gpt2, Mpzl1, Pemt,
Kxd1, Dhcr7, Tmem222, Nopchap1, Surf4, Ppan, Aprt, Ddx49, Tor3a, Polr1a, Apex1, Txnl4a, Pawr, Yars1, Rpl31, Tarbp2, Cyc1, Il4i1, Cyb561d2, Snrpc, B4galt7, H13, Srpra, Hsd17b10, Kars1,
Chid1, Agpat2, Pdia5, Mrpl40, Rps2, Psat1, Cfap410, Ebna1bp2, Brms1, Clptm1l, Sec61a1, Alkbh2, Ccnd3, Nifk, Dgat2, Praf2, Rab5c, Tbl2, Lancl2, Odc1, Pgd, Ftl1-ps1, Gss, Lamtor1, Tmem214,
Hsp90b1, Mrps11, Ap5s1, BC003965, Mecr, Ssr4, Timm10, Ostc, Mmab, Rrp9, Edf1, Timm8b, Trib3, Akt1s1, Prr18, Mrpl20, Cldnd1, Timm21, Spcs2, Espl1, Lonp1, Pus1, Nup62, Emg1, Timm23,
Pfdn2, Srprb, Mpdu1, Psmd4, Tmem53, Mgat2, Cdcp1, Prr22, Rpl26, Tomm40, Eef1b2, Atg101, Grina, Cyth4, Surf6, Acvrl1, Urod, Tesk1, Sdsl, Tomm22, Cln6, Imp4, Bcl2, Pym1, Nme1,
1110038F14Rik, Psmb7, Trim35, Gatad2a, Dctd, Sesn2, Mars1, Slc35b1, Rabepk, Slc3a2, Gosr2, Hspa9, Mrpl58, Pck2, Dguok, Fermt3, Khsrp, Prdx4, Grwd1, Slc1a4, Eif4ebp1, Isoc2b, Cyp39a1, Sec61g, Sumo3,
Pycr2, Alyref, Gadd45gip1, Adcyap1r1, Slc10a3, Creb1, Slc39a7, Anp32b, Srm, Alyreffm1, Dpp3, Mif, Uqcrq, Timm17a, Tmem147, F8a, Arhgdia, Rpl37, Pdxk, Tmed9, Rplp2, Ssr2, Col4a2, Psmd8, Echdc1,
Rhbdd2, Bud31, Itpa, B4galt2, Dohh, Ykt6, Tmem258, Ddx41, Psmc5, Eri3, Alg5, Cyb5a, Slc25a1, Rrs1, Pak1ip1, Poldip2, Tmem268, Ndufs6, Prpf19, Cd248, Best1, Isoc2a, Stip1, Rad23a, Pold2,
Aars1, Rpl29, Egr1, Pdia4, Ftsj1, Hint2, Pex14, Ctu2, Gars1, Emc8, Cdc42ep2, Slc39a3, Rpusd1, Gpx1, G6pc3, Snrpf, Rps18, Sec61b, Scnm1, Mydgf, Ak2, Snrpd1, Taco1, Mettl1, Arpc5l,
Nudc, Eif3i, Mrpl54, Triap1, Cinp, Shmt2, Eef2kmt, Disc1, Psmd3, Scarb1, Adm2, Xpot, Mesd, Eif5a, Rpl36al, Gpatch4, Ccdc86, Nme2, Noc4l, Spcs1, Timm13, Mrto4, Polr3h, C1qbp, Alg14,
Chchd10, Timm50, Cenpb, Sdf2l1, Wars1, Pltp, Alyref2, Creb3, Aimp2, Rmdn3, Tbcb, Slc35c1, Tle3, Mrpl4, Ruvbl2, Acads, Cars1, Ubiad1, Ndufb7, Urm1, Alg1, Cidec, Slc50a1, Chst2, Nsdhl,
Elob, Ap1m1, Pycr3, Yju2, Preb, Toe1, Pdap1

Transcription factor: Atf5 (activating transcription factor 5)
